# endosomal transport

Organism: Candidozyma auris
Source: Gene Ontology annotations
Aspect: biological process
Evidence codes: IEA electronic annotation

The directed movement of substances mediated by an endosome, a membrane-bounded organelle that carries materials enclosed in the lumen or located in the endosomal membrane.

Genes annotated directly (1):
- B9J08_003344: acts upstream of or within, IEA

Further genes annotated to more specific terms (19):
B9J08_003335, B9J08_002996, B9J08_002431, B9J08_004371, B9J08_004240, B9J08_003093, B9J08_002337, B9J08_001089, CJI97_003264, B9J08_000314, B9J08_003243, B9J08_004392, B9J08_004948, B9J08_002455, B9J08_005282, B9J08_003649, B9J08_000616, B9J08_002371, B9J08_004068

Identifier: GO:0016197
Synonyms: endosome localisation
Parent terms: is a vesicle-mediated transport; is a intracellular transport
Child terms with annotated genes: endocytic recycling (5); endosome transport via multivesicular body sorting pathway (11); retrograde transport, endosome to Golgi (7)
